Organism: Homo sapiens
Source: Alliance of Genome Resources disease annotations
Evidence codes: IAGP association of genotype and phenotype

Associated genes (1):
- TDRD9 (tudor domain containing 9): implicated, IAGP

Disease: spermatogenic failure 30
A spermatogenic failure characterized by nonobstructive azoospermia or cryptozoospermia that has material basis in homozygous or compound heterozygous mutation in the TDRD9 gene on chromosome 14q32.33.
Identifier: DOID:0111913
Synonyms: SPGF30; TDRD9-RELATED CONDITION
Parent terms: is a autosomal recessive disease; is a spermatogenic failure
